Organism: Homo sapiens
Source: Probes & Drugs

Targets (5):
- BUB1 (BUB1 mitotic checkpoint serine/threonine kinase): inhibitor
- EGFR (epidermal growth factor receptor): inhibitor; biochemical pActivity 5.89
- ERBB2 (erb-b2 receptor tyrosine kinase 2): inhibitor
- GAK (cyclin G associated kinase): inhibitor; biochemical pActivity 6.2
- RIPK2 (receptor interacting serine/threonine kinase 2): inhibitor; biochemical pActivity 6.17

Compound: BI00007366
